Compound: Plerixafor
Species: Homo sapiens
Database: DSigDB
Evidence: text mining of abstracts

Genes named with it (5):
- CD34 (CD34 molecule): PMID 23830185, 22674468, 21966213, 21392017, 21658047, 20972470
- CSF2 (colony stimulating factor 2): PMID 22019608, 22674468, 23685251, 20622909, 22890922, 21624427
- CSF3 (colony stimulating factor 3): PMID 21217789, 24673120, 24797182, 22012661, 20738393, 19947895
- CXCL12 (C-X-C motif chemokine ligand 12): PMID 20484135, 24697337, 21835729, 21835729, 24726746, 20826182
- TACR2 (tachykinin receptor 2): PMID 21806478, 19748593, 22796644, 24697337, 21130416, 21835729
